# WAY-348605

Organism: Homo sapiens
Source: Probes & Drugs

Targets (5):
- CYP2C19 (cytochrome P450 family 2 subfamily C member 19): biochemical pActivity 5.35
- CYP2C9 (cytochrome P450 family 2 subfamily C member 9): biochemical pActivity 4.85
- CYP2D6 (cytochrome P450 family 2 subfamily D member 6 (gene/pseudogene)): biochemical pActivity 4.55
- CYP3A4 (cytochrome P450 family 3 subfamily A member 4): biochemical pActivity 5.4
- GAA (alpha glucosidase): biochemical pActivity 4.3
